response to platinum ion
Mus musculus, Gene Ontology annotations

Any process that results in a change in state or activity of a cell or an organism (in terms of movement, secretion, enzyme production, gene expression, etc.) as a result of a platinum stimulus.

Identifier: GO:0070541
Synonyms: response to platinum
Parent terms: is a response to metal ion
Aspect: biological process
Evidence codes: IEA electronic annotation

Genes annotated directly (3):
- Alad (aminolevulinate, delta-, dehydratase): involved in, IEA
- Alas1 (aminolevulinic acid synthase 1): involved in, IEA
- Uros (uroporphyrinogen III synthase): involved in, IEA
